Set: 19818417-Table2
Species: Homo sapiens
Database: Enrichr library GeneSigDB
Study: PMID:19818417
Set type: gene signatures transcribed from tables of published papers
Resource: https://pubmed.ncbi.nlm.nih.gov/22110038/

Genes (36):
LTB, CXCL2, NAMPT, FASLG, CCL2, FLT3LG, CXCL10, CCL1, TNFSF13, IL1B, IL10, TNFSF8, TNFSF15, CCL7, IL1RN, CLCF1, TNFSF10, TNF, CCL15, CCL20, MMP19, CSF1, MMP14, CXCL1, XCL1,
CCL8, CXCL8, TIMP3, CCL3L1, IL6, CXCL3, TNFSF14, LIF, EBI3, CSF2, CCL4
